Set: epiglottis
Species: Homo sapiens
Database: Harmonizome dataset TISSUES Text-mining Tissue Protein Expression Evidence Scores
Description: Thin leaf-shaped cartilage, covered with mucous membrane, at the root of the tongue, which folds back over the entrance to the larynx, covering it, during the act of swallowing. (BRENDA Tissue and Enzyme Source Ontology, BTO_0001628)
Set type: tissue
Association: protein-tissue associations from automated text-mining of biomedical literature
Measurement: association by text-mining

Genes (79):
FOXE1, CALCA, DOC2A, TAC1, COPA, TRMT1, GLI3, HERC1, LAX1, GPR87, SALL3, TRPV2, MAEA, OAF, GNAT3, ARR3, AHI1, PON1, TIMD4, NOTCH1, RNF112, ID4, KERA, SETD2, SCNN1B,
MAGEC1, SALL1, WIPF2, PDCD1LG2, ENO2, SETD1A, GRIK4, KRT4, DAPK1, HEXB, UBA52, BCAN, HSF4, SCNN1A, RGN, RNASEL, SALL4, IDUA, GJA4, SERPING1, TMPRSS2, CES1, MUSK, TRPM8, EVPL,
COL7A1, KCNJ10, P2RX3, CD79A, DSG3, CYLD, TRPC7, CHRM3, TRPV1, FHIT, ITGA2, ATP12A, SORD, ATP4A, CALB2, GAL, RASSF1, CA3, ADAMTS13, ACE2, SCN10A, NPY, PGRMC1, SLC17A7, SLC17A6,
RDH11, AIRE, CD6, CALB1
